DPF2 (Homo sapiens): relations recorded in curated interaction databases

DPF2 interacts with ACAD9 (BioGRID) [PMID 28533407]; ACLY (BioGRID) [PMID 28533407]; ACOT13 (BioGRID) [PMID 28533407]; ACTB (BioGRID) [PMID 35271311, 35831314]; ACTC1 (IntAct/BioGRID) [PMID 24981860]; ACTG1 (BioGRID) [PMID 35271311]; ACTL6A (IntAct/BioGRID) [PMID 24981860, 26186194, 28514442, 28533407, 29374058, 33961781 and 1 more]; ACTL6B (IntAct/BioGRID) [PMID 26186194, 28514442, 33961781]; ACTR5 (BioGRID) [PMID 28533407]; AIMP1 (BioGRID) [PMID 28533407]; AIMP2 (BioGRID) [PMID 28533407]; AR (IntAct/BioGRID) [PMID 28611094, 33640491, 34585037, 35785414]; ARF1 (BioGRID) [PMID 28533407]; ARF4 (BioGRID) [PMID 28533407]; ARID1A (IntAct/BioGRID) [PMID 24981860, 26186194, 26344197, 28514442, 33961781, 34591612 and 2 more]; ARID1B (IntAct/BioGRID) [PMID 24981860, 26186194, 26344197, 28514442, 28533407, 33961781 and 1 more]; ARID2 (BioGRID) [PMID 24981860]; ARPC1B (BioGRID) [PMID 28533407]; ASH2L (BioGRID) [PMID 28533407]; ATP13A1 (BioGRID) [PMID 28533407]; ATP2A1 (BioGRID) [PMID 28533407]; ATP2A2 (BioGRID) [PMID 28533407]; ATP5F1C (BioGRID) [PMID 28533407]; ATXN2L (BioGRID) [PMID 28533407]; BANF1 (BioGRID) [PMID 19759913].
DPF2 interacts with BCL7A (IntAct/BioGRID) [PMID 24981860, 26186194, 28514442, 33961781]; BCL7B (IntAct/BioGRID) [PMID 24981860, 26186194, 28514442, 33961781]; BCL7C (IntAct/BioGRID) [PMID 18809673, 24981860, 26186194, 26344197, 28514442, 33961781]; BCR (BioGRID) [PMID 28533407]; BICRA (BioGRID) [PMID 24981860]; BMI1 (BioGRID) [PMID 24457600]; BRD3 (BioGRID) [PMID 30554943]; BRD4 (BioGRID) [PMID 32416067]; BRD7 (BioGRID) [PMID 24981860]; BRD9 (BioGRID) [PMID 24981860, 28533407]; BRIX1 (BioGRID) [PMID 28533407]; BRPF3 (BioGRID) [PMID 28533407]; CALML3 (BioGRID) [PMID 28533407]; CAPN1 (BioGRID) [PMID 28533407]; CAPZA1 (BioGRID) [PMID 28533407]; CARS1 (BioGRID) [PMID 28533407]; CBX8 (BioGRID) [PMID 28533407]; CCDC59 (BioGRID) [PMID 28533407]; CCNF (BioGRID) [PMID 36114006]; CCNT1 (BioGRID) [PMID 28533407]; CDC16 (BioGRID) [PMID 28533407]; CDK11A (BioGRID) [PMID 26344197]; CDK18 (BioGRID) [PMID 28533407]; CDK9 (BioGRID) [PMID 28533407]; CEP112 (BioGRID) [PMID 28533407].
DPF2 interacts with CEP170 (BioGRID) [PMID 28533407]; CHD4 (BioGRID) [PMID 35831314]; CHID1 (BioGRID) [PMID 28533407]; CHMP4B (BioGRID) [PMID 28533407]; CIC (BioGRID) [PMID 29844126]; CIRBP (BioGRID) [PMID 28533407]; CLTA (BioGRID) [PMID 28533407]; CMAS (BioGRID) [PMID 28533407]; COPS3 (BioGRID) [PMID 28533407]; COPS4 (BioGRID) [PMID 28533407]; COPS5 (IntAct/BioGRID) [PMID 21145461, 28533407]; COPS6 (BioGRID) [PMID 28533407]; COPS7A (BioGRID) [PMID 28533407]; COPS7B (BioGRID) [PMID 28533407]; COPS8 (BioGRID) [PMID 28533407]; CPSF7 (BioGRID) [PMID 28533407]; CUL3 (IntAct/BioGRID) [PMID 21145461, 35563538]; CXCR6 (BioGRID) [PMID 28533407]; DBT (BioGRID) [PMID 28533407]; DCAF13 (BioGRID) [PMID 28533407]; DDIT3 (BioGRID) [PMID 30962207]; DDX1 (BioGRID) [PMID 28533407]; DDX18 (BioGRID) [PMID 22939629]; DDX5 (BioGRID) [PMID 28533407]; DEK (BioGRID) [PMID 35831314].
DPF2 interacts with DHFR (BioGRID) [PMID 28533407]; DHX36 (BioGRID) [PMID 28533407]; DPF1 (BioGRID) [PMID 24981860]; DPF3 (BioGRID) [PMID 24981860]; EEIG2 (BioGRID) [PMID 28533407]; ELF5 (IntAct/BioGRID) [PMID 35140242]; EMC8 (BioGRID) [PMID 35271311]; EML4 (BioGRID) [PMID 35831314]; EPAS1 (BioGRID) [PMID 23275444]; ERG (IntAct/BioGRID) [PMID 35140242]; ESR1 (BioGRID) [PMID 23403292]; ESR2 (BioGRID) [PMID 29509190]; ETFA (BioGRID) [PMID 28533407]; ETS1 (IntAct/BioGRID) [PMID 35140242]; ETV4 (IntAct/BioGRID) [PMID 35140242]; EZH2 (BioGRID) [PMID 27634302]; FAM120A (BioGRID) [PMID 28533407]; FAM133A (BioGRID) [PMID 28533407]; FAM32A (BioGRID) [PMID 28533407]; FAM76B (BioGRID) [PMID 28533407]; FEV (IntAct/BioGRID) [PMID 35140242]; FHL2 (IntAct/BioGRID) [PMID 18255255]; FLI1 (BioGRID) [PMID 30962207]; FOS (IntAct/BioGRID) [PMID 35140242]; FOXI1 (IntAct/BioGRID) [PMID 35140242].
DPF2 interacts with FOXK1 (BioGRID) [PMID 28533407]; FUBP3 (BioGRID) [PMID 28533407]; FZR1 (BioGRID) [PMID 33306668]; GABARAPL2 (IntAct) [PMID 20562859]; GATA1 (IntAct/BioGRID) [PMID 35140242]; GATA2 (IntAct/BioGRID) [PMID 35140242]; GATA3 (IntAct/BioGRID) [PMID 35140242]; GATA4 (BioGRID) [PMID 35182466]; GATAD2A (BioGRID) [PMID 28533407]; GATAD2B (BioGRID) [PMID 35831314]; GCM1 (IntAct/BioGRID) [PMID 35140242]; GFPT1 (BioGRID) [PMID 28533407]; GMFB (BioGRID) [PMID 28533407]; GOLGA6L9 (IntAct/BioGRID) [PMID 32296183]; GPATCH8 (BioGRID) [PMID 28533407]; GPS1 (BioGRID) [PMID 28533407]; H1-0 (BioGRID) [PMID 28533407]; H1-3 (BioGRID) [PMID 28533407]; H1-4 (BioGRID) [PMID 28533407]; H2AC7 (BioGRID) [PMID 28533407]; H2AX (BioGRID) [PMID 28242625]; H2AZ1 (BioGRID) [PMID 28242625, 35271311]; H2BC10 (IntAct/BioGRID) [PMID 25281560]; H2BC21 (BioGRID) [PMID 35271311]; H2BC4 (IntAct/BioGRID) [PMID 25281560].
DPF2 interacts with H2BC6 (IntAct/BioGRID) [PMID 25281560]; H2BC7 (IntAct/BioGRID) [PMID 25281560]; H2BC8 (IntAct/BioGRID) [PMID 25281560]; H3-4 (BioGRID) [PMID 23281010]; H3C1 (BioGRID) [PMID 27775714, 28533407, 29429572]; H3C10 (BioGRID) [PMID 27775714, 28533407, 29429572]; H3C11 (BioGRID) [PMID 27775714, 28533407, 29429572]; H3C12 (BioGRID) [PMID 27775714, 28533407, 29429572]; H3C2 (BioGRID) [PMID 27775714, 28533407, 29429572]; H3C3 (BioGRID) [PMID 27775714, 28533407, 29429572]; H3C4 (BioGRID) [PMID 27775714, 28533407, 29429572]; H3C6 (BioGRID) [PMID 27775714, 28533407, 29429572]; H3C7 (BioGRID) [PMID 27775714, 28533407, 29429572]; H3C8 (BioGRID) [PMID 27775714, 28533407, 29429572]; H4C1 (BioGRID) [PMID 28533407, 29429572]; H4C11 (BioGRID) [PMID 28533407, 29429572]; H4C12 (BioGRID) [PMID 28533407, 29429572]; H4C13 (BioGRID) [PMID 28533407, 29429572]; H4C14 (BioGRID) [PMID 28533407, 29429572]; H4C15 (BioGRID) [PMID 28533407, 29429572]; H4C16 (BioGRID) [PMID 28533407, 29429572]; H4C2 (BioGRID) [PMID 28533407, 29429572]; H4C3 (BioGRID) [PMID 28533407, 29429572]; H4C4 (BioGRID) [PMID 28533407, 29429572]; H4C5 (BioGRID) [PMID 28533407, 29429572].
DPF2 interacts with H4C6 (BioGRID) [PMID 28533407, 29429572]; H4C8 (BioGRID) [PMID 28533407, 29429572]; H4C9 (BioGRID) [PMID 28533407, 29429572]; HBB (BioGRID) [PMID 28533407]; HBG1 (BioGRID) [PMID 28533407]; HDAC1 (BioGRID) [PMID 35831314]; HDAC2 (BioGRID) [PMID 28533407, 35831314]; HDAC6 (BioGRID) [PMID 29278704]; HMBOX1 (IntAct/BioGRID) [PMID 26496610]; HMGXB4 (BioGRID) [PMID 28533407]; HNF1B (IntAct/BioGRID) [PMID 35140242]; HNF4A (IntAct/BioGRID) [PMID 35140242]; HNRNPAB (BioGRID) [PMID 28533407]; HNRNPC (BioGRID) [PMID 35831314]; HNRNPD (BioGRID) [PMID 26318153]; HNRNPR (BioGRID) [PMID 28533407]; HSF2BP (IntAct/BioGRID) [PMID 32296183]; HSP90B1 (BioGRID) [PMID 28533407]; HSP90B2P (BioGRID) [PMID 28533407]; ID1 (IntAct/BioGRID) [PMID 26496610]; IMMT (BioGRID) [PMID 28533407]; IMP4 (BioGRID) [PMID 28533407]; INA (BioGRID) [PMID 28533407]; IRF1 (IntAct/BioGRID) [PMID 35140242]; IRF4 (IntAct/BioGRID) [PMID 35140242].
DPF2 interacts with JUN (IntAct) [PMID 25609649]; KIF20A (BioGRID) [PMID 31586073]; KIF26A (BioGRID) [PMID 28533407]; KLC4 (BioGRID) [PMID 28533407]; KLF4 (IntAct/BioGRID) [PMID 35140242]; KLF5 (IntAct/BioGRID) [PMID 35140242]; LARP1 (BioGRID) [PMID 28533407]; LASP1 (BioGRID) [PMID 28533407]; LCP1 (BioGRID) [PMID 28533407]; LDOC1 (IntAct/BioGRID) [PMID 25416956, 32296183]; LHX2 (IntAct/BioGRID) [PMID 35140242]; LHX3 (IntAct/BioGRID) [PMID 35140242]; LHX4 (IntAct/BioGRID) [PMID 35140242]; LIN28A (IntAct) [PMID 34816099]; LIN28B (BioGRID) [PMID 28533407]; LNX1 (IntAct/BioGRID) [PMID 25416956]; LRRC59 (BioGRID) [PMID 28533407]; LUC7L3 (BioGRID) [PMID 28533407]; MACROH2A1 (BioGRID) [PMID 28242625]; MAZ (BioGRID) [PMID 28533407]; MBD2 (BioGRID) [PMID 35831314]; MBD3 (BioGRID) [PMID 35831314]; MCM3 (BioGRID) [PMID 28533407]; MCM6 (BioGRID) [PMID 28533407]; MED16 (BioGRID) [PMID 28533407].
DPF2 interacts with MEOX2 (BioGRID) [PMID 32296183]; METAP2 (BioGRID) [PMID 28533407]; MRM1 (BioGRID) [PMID 28533407]; MRPL13 (BioGRID) [PMID 28533407]; MRPL19 (BioGRID) [PMID 28533407]; MRPL23 (BioGRID) [PMID 28533407]; MRPL27 (BioGRID) [PMID 28533407]; MRPL38 (BioGRID) [PMID 28533407]; MRPL4 (BioGRID) [PMID 28533407]; MRPL43 (BioGRID) [PMID 28533407]; MRPL45 (BioGRID) [PMID 28533407]; MRPS10 (BioGRID) [PMID 28533407]; MRPS2 (BioGRID) [PMID 28533407]; MRPS22 (BioGRID) [PMID 28533407]; MRPS35 (BioGRID) [PMID 28533407]; MTA2 (BioGRID) [PMID 35831314]; MYC (BioGRID) [PMID 29467282, 35013218]; MYCN (BioGRID) [PMID 35013218]; MYL1 (BioGRID) [PMID 28533407]; MYL12A (BioGRID) [PMID 28533407]; MYL6 (BioGRID) [PMID 28533407]; MYOD1 (IntAct/BioGRID) [PMID 35140242]; NAF1 (IntAct/BioGRID) [PMID 26496610]; NAP1L4 (BioGRID) [PMID 28533407]; NBR1 (BioGRID) [PMID 28533407].
DPF2 interacts with NCSTN (BioGRID) [PMID 22939629]; NEMF (BioGRID) [PMID 28533407]; NFATC1 (BioGRID) [PMID 27637333]; NFATC2 (BioGRID) [PMID 27637333]; NFIA (IntAct/BioGRID) [PMID 35140242]; NFIB (IntAct/BioGRID) [PMID 35140242]; NFIC (IntAct/BioGRID) [PMID 35140242]; NFIX (IntAct/BioGRID) [PMID 35140242]; NFKB1 (BioGRID) [PMID 20460684, 22334708]; NFKB2 (BioGRID) [PMID 20460684]; NHLH1 (IntAct/BioGRID) [PMID 35140242]; NOLC1 (BioGRID) [PMID 28533407]; NOP14 (BioGRID) [PMID 28533407]; NR3C1 (BioGRID) [PMID 31182584]; NSRP1 (BioGRID) [PMID 28533407]; NSUN4 (BioGRID) [PMID 28533407]; NXN (BioGRID) [PMID 28533407]; OLA1 (BioGRID) [PMID 28533407]; PAPOLG (BioGRID) [PMID 28533407]; PARP1 (BioGRID) [PMID 35271311]; PAX6 (IntAct/BioGRID) [PMID 35140242]; PAX7 (IntAct/BioGRID) [PMID 35140242]; PAX8 (IntAct/BioGRID) [PMID 35140242]; PAX9 (IntAct/BioGRID) [PMID 35140242]; PBRM1 (BioGRID) [PMID 24981860].
DPF2 interacts with PCCB (BioGRID) [PMID 28533407]; PDCD6 (BioGRID) [PMID 27716508]; PDIA6 (BioGRID) [PMID 28533407]; PHAX (BioGRID) [PMID 28533407]; PHF10 (BioGRID) [PMID 24981860]; PHKA2 (BioGRID) [PMID 28533407]; PICK1 (IntAct/BioGRID) [PMID 32296183]; PIP (BioGRID) [PMID 28533407]; PKMYT1 (BioGRID) [PMID 28533407]; PLEKHA4 (BioGRID) [PMID 31091453]; PLOD3 (BioGRID) [PMID 28533407]; PLRG1 (BioGRID) [PMID 28533407]; PNISR (BioGRID) [PMID 28533407]; POLR1C (BioGRID) [PMID 28533407]; POLR1D (BioGRID) [PMID 28533407]; POLR2C (BioGRID) [PMID 28533407]; POLR2E (BioGRID) [PMID 28533407]; POLR3D (BioGRID) [PMID 28533407]; PPARG (IntAct/BioGRID) [PMID 35140242]; PPIL4 (BioGRID) [PMID 28533407]; PPP1CA (BioGRID) [PMID 28533407]; PPP2CA (BioGRID) [PMID 28533407]; PRKCB (BioGRID) [PMID 28533407]; PRMT1 (BioGRID) [PMID 28533407]; PRNP (BioGRID) [PMID 36543142].
DPF2 interacts with PRPF40A (BioGRID) [PMID 35831314]; PRPH (BioGRID) [PMID 28533407]; PRSS3 (BioGRID) [PMID 28533407]; PSMA1 (BioGRID) [PMID 28533407]; PSMC6 (BioGRID) [PMID 28533407]; PSPC1 (BioGRID) [PMID 28533407]; PTBP3 (BioGRID) [PMID 28533407]; PTPRE (BioGRID) [PMID 28533407]; RAB6A (BioGRID) [PMID 28533407]; RABL6 (BioGRID) [PMID 35831314]; RAF1 (IntAct) [PMID 37045861]; RAP1A (BioGRID) [PMID 28533407]; RAP2B (BioGRID) [PMID 28533407]; RBBP4 (BioGRID) [PMID 35831314]; RBM14 (BioGRID) [PMID 28533407]; RBM25 (BioGRID) [PMID 35831314]; REL (BioGRID) [PMID 20460684]; RELA (IntAct/BioGRID) [PMID 20460684, 22334708]; RELB (IntAct/DIP/BioGRID/HPRD) [PMID 14743216, 20460684]; RINT1 (IntAct/BioGRID) [PMID 32296183]; RNF2 (BioGRID) [PMID 24457600]; RPA1 (BioGRID) [PMID 28533407]; RPA2 (BioGRID) [PMID 28533407]; RPL26 (BioGRID) [PMID 28533407]; RPLP2 (BioGRID) [PMID 28533407].
DPF2 interacts with RPRD1B (IntAct/BioGRID) [PMID 24981860]; RUBCN (IntAct/BioGRID) [PMID 32296183]; RUNX1 (BioGRID) [PMID 28533407]; S100P (BioGRID) [PMID 33961781]; SCYL2 (BioGRID) [PMID 28533407]; SF3B1 (BioGRID) [PMID 28533407]; SF3B5 (BioGRID) [PMID 28533407]; SKP2 (BioGRID) [PMID 34237211]; SMARCA2 (IntAct/BioGRID) [PMID 20460684, 22334708, 24981860, 26186194, 26344197, 28514442 and 2 more]; SMARCA4 (IntAct/BioGRID) [PMID 20460684, 22334708, 23540691, 24981860, 26186194, 26344197 and 7 more]; SMARCA5 (BioGRID) [PMID 28533407]; SMARCB1 (IntAct/BioGRID) [PMID 20460684, 24981860, 26186194, 26344197, 28514442, 28533407 and 6 more]; SMARCC1 (IntAct/BioGRID) [PMID 20460684, 22334708, 24981860, 26186194, 26344197, 28514442 and 5 more]; SMARCC2 (IntAct/BioGRID) [PMID 20305087, 24981860, 26186194, 26344197, 28514442, 28533407 and 3 more]; SMARCD1 (IntAct/BioGRID) [PMID 20305087, 20460684, 24981860, 26186194, 26344197, 28514442 and 4 more]; SMARCD2 (IntAct/BioGRID) [PMID 24981860, 26186194, 26344197, 28514442, 28533407, 33961781 and 2 more]; SMARCD3 (IntAct/BioGRID) [PMID 24981860, 26186194, 26344197, 28514442, 33961781]; SMARCE1 (IntAct/BioGRID) [PMID 18809673, 20305087, 24981860, 26186194, 26344197, 28514442 and 3 more]; SNRNP70 (BioGRID) [PMID 28533407]; SNW1 (IntAct) [PMID 20467437]; SOX10 (IntAct/BioGRID) [PMID 35140242]; SOX15 (IntAct/BioGRID) [PMID 35140242]; SOX17 (IntAct/BioGRID) [PMID 35140242]; SOX2 (IntAct/BioGRID) [PMID 34591642, 35140242]; SOX7 (IntAct) [PMID 35016035].
DPF2 interacts with SOX9 (IntAct/BioGRID) [PMID 35140242]; SP7 (IntAct/BioGRID) [PMID 35140242]; SS18 (IntAct/BioGRID) [PMID 23540691, 24981860, 26186194, 26344197, 28514442, 33961781]; SS18L1 (IntAct/BioGRID) [PMID 24981860, 26186194, 28514442, 33961781]; SS18L2 (BioGRID) [PMID 33961781]; SSRP1 (BioGRID) [PMID 35271311]; SSX2 (BioGRID) [PMID 24981860, 26186194, 26344197, 28514442, 33961781]; SSX2B (BioGRID) [PMID 24981860, 26186194, 26344197, 28514442, 33961781]; STK11IP (BioGRID) [PMID 24981860]; TAGLN2 (BioGRID) [PMID 28533407]; TALDO1 (BioGRID) [PMID 28533407]; TBR1 (IntAct/BioGRID) [PMID 35140242]; TBXT (IntAct/BioGRID) [PMID 35140242]; TEAD1 (IntAct/BioGRID) [PMID 35140242]; TEX13B (BioGRID) [PMID 33961781]; TFRC (BioGRID) [PMID 28533407]; TLX1 (IntAct/BioGRID) [PMID 35140242]; TLX2 (IntAct/BioGRID) [PMID 35140242]; TLX3 (IntAct/BioGRID) [PMID 35140242]; TOP1 (BioGRID) [PMID 35271311]; TP53BP1 (BioGRID) [PMID 22990118]; TPI1 (BioGRID) [PMID 28533407]; TTC23L (IntAct/BioGRID) [PMID 32296183]; TUBA1B (BioGRID) [PMID 28533407]; TXNDC12 (IntAct/BioGRID) [PMID 32296183].
DPF2 interacts with UGGT1 (IntAct/BioGRID) [PMID 26496610]; UPF2 (BioGRID) [PMID 15231747]; URI1 (IntAct/BioGRID) [PMID 24981860]; UTP4 (BioGRID) [PMID 28533407]; VPS26A (BioGRID) [PMID 28533407]; WDHD1 (BioGRID) [PMID 28533407]; WDR36 (BioGRID) [PMID 28533407]; WDR74 (BioGRID) [PMID 28533407]; WWP2 (BioGRID) [PMID 31048545]; XRN2 (BioGRID) [PMID 28533407]; YAP1 (IntAct/BioGRID) [PMID 24255178, 25796446]; ZNF212 (IntAct/BioGRID) [PMID 18255255]; ZNF326 (BioGRID) [PMID 28533407]; ZNF580 (BioGRID) [PMID 28533407]; ZNF655 (IntAct/BioGRID) [PMID 32296183]; ZRANB1 (BioGRID) [PMID 35944360].
DPF2 is in a complex with ACTB (IntAct/CORUM) [PMID 9843504, 9845365, 10884406, 11073988, 11790558, 12620226 and 5 more]; ACTL6A (IntAct/CORUM) [PMID 9843504, 9845365, 10884406, 11073988, 11790558, 12620226 and 5 more]; ARID1A (IntAct/CORUM) [PMID 9843504, 9845365, 10884406, 11073988, 11790558, 12620226 and 5 more]; BCL7A (IntAct) [PMID 9843504, 9845365, 10884406, 11073988, 11790558, 12620226 and 4 more]; BCL7B (IntAct) [PMID 9843504, 9845365, 10884406, 11073988, 11790558, 12620226 and 4 more]; BCL7C (IntAct) [PMID 9843504, 9845365, 10884406, 11073988, 11790558, 12620226 and 4 more]; CHD4 (CORUM) [PMID 16217013]; GATAD2B (CORUM) [PMID 16217013]; HDAC1 (CORUM) [PMID 16217013]; HDAC2 (CORUM) [PMID 16217013]; HNRNPC (CORUM) [PMID 16217013]; MBD2 (CORUM) [PMID 16217013]; MBD3 (CORUM) [PMID 16217013]; MTA2 (CORUM) [PMID 16217013]; PHF10 (IntAct) [PMID 9843504, 9845365, 10884406, 11073988, 11790558, 12620226 and 4 more]; RBBP4 (CORUM) [PMID 16217013]; SMARCA4 (IntAct/CORUM) [PMID 9843504, 9845365, 10884406, 11073988, 11790558, 12620226 and 5 more]; SMARCB1 (IntAct/CORUM) [PMID 9843504, 9845365, 10884406, 11073988, 11790558, 12620226 and 5 more]; SMARCC1 (IntAct/CORUM) [PMID 9843504, 9845365, 10884406, 11073988, 11790558, 12620226 and 5 more]; SMARCC2 (CORUM) [PMID 16217013]; SMARCD1 (IntAct) [PMID 9843504, 9845365, 10884406, 11073988, 11790558, 12620226 and 4 more]; SMARCD2 (CORUM) [PMID 16217013]; SMARCE1 (IntAct/CORUM) [PMID 9843504, 9845365, 10884406, 11073988, 11790558, 12620226 and 5 more].